Organism: Mus musculus
Source: miEAA, GO Annotations indirect mature

microRNAs (27):
mmu-miR-128-3p mmu-miR-129-5p mmu-miR-146a-5p mmu-miR-1a-3p mmu-miR-214-3p mmu-miR-23a-3p mmu-miR-23b-3p mmu-miR-290a-5p mmu-miR-292a-5p mmu-miR-297b-3p mmu-miR-344d-3p mmu-miR-344e-3p mmu-miR-369-3p mmu-miR-374b-5p mmu-miR-376c-3p mmu-miR-410-3p mmu-miR-466a-3p mmu-miR-466d-3p mmu-miR-466e-3p mmu-miR-466f-3p mmu-miR-466m-3p mmu-miR-466o-3p mmu-miR-467f mmu-miR-467g mmu-miR-669f-3p
mmu-miR-7b-5p mmu-miR-9-5p

microRNA set: negative regulation of amacrine cell differentiation (GO:1902870)
